# leg disc morphogenesis (GO:0007478)

Organism: Drosophila melanogaster
Source: FlyEnrichr library GO Biological Process GeneRIF
Set type: genes linked to the term through PubMed papers that mention both

Genes (22):
- 35557
- arm (armadillo)
- ato (atonal)
- brk (brinker)
- da (daughterless)
- dap (dacapo)
- dpp (decapentaplegic)
- hop (hopscotch)
- HtrA2 (HTRA2-related serine protease)
- kirre (kin of irre)
- lbe (ladybird early)
- pan (pangolin)
- Pfas (Phosphoribosylformylglycinamidine synthase)
- pho (pleiohomeotic)
- Prat (Phosphoribosylamidotransferase)
- Rho1 (Rho1)
- sns (sticks and stones)
- Sp1 (Sp1)
- Stat92E (Signal-transducer and activator of transcription protein at 92E)
- Ubx (Ultrabithorax)
- vg (vestigial)
- wg (wingless)
